Organism: Homo sapiens
Source: Gene Ontology annotations
Aspect: biological process
Evidence codes: IEA electronic annotation; ISS sequence or structural similarity

Genes annotated directly (2):
- RC3H1 (ring finger and CCCH-type domains 1): involved in, ISS; IEA
- FOXJ1 (forkhead box J1): involved in, ISS; IEA

GO term: negative regulation of germinal center formation
Any process that stops, prevents, or reduces the frequency, rate, or extent of germinal center formation.
Identifier: GO:0002635
Synonyms: down regulation of germinal center formation; down-regulation of germinal center formation; downregulation of germinal center formation
Parent terms: is a regulation of germinal center formation; is a negative regulation of adaptive immune response based on somatic recombination of immune receptors built from immunoglobulin superfamily domains; is a negative regulation of developmental process
Regulates: negatively regulates germinal center formation
